GO term: oxidoreductase activity, acting on the CH-OH group of donors, oxygen as acceptor
Species: Sus scrofa
Database: Gene Ontology annotations
Description: Catalysis of an oxidation-reduction (redox) reaction in which a CH-OH group acts as a hydrogen or electron donor and reduces an oxygen molecule.
Identifier: GO:0016899
Parent terms: is a oxidoreductase activity, acting on CH-OH group of donors
Child terms with annotated genes: D-arabinono-1,4-lactone oxidase activity (1); (S)-2-hydroxy-acid oxidase activity (2); long-chain-alcohol oxidase activity (1); L-gulonolactone oxidase activity (1)
Aspect: molecular function
Evidence codes: IEA electronic annotation

Genes annotated directly (1):
- GULO (gulonolactone (L-) oxidase): enables, IEA

Further genes annotated to more specific terms (3):
- ALDH3A2 (aldehyde dehydrogenase 3 family member A2)
- HAO1 (hydroxyacid oxidase 1)
- HAO2 (hydroxyacid oxidase 2)
